CP724714
Homo sapiens, DSigDB

Evidence: kinase inhibitor profiling, LINCS panel

Targets (10):
- CDK19 (cyclin dependent kinase 19): 0.5% of control activity at 10uM
- CDK8 (cyclin dependent kinase 8): 3.0% of control activity at 10uM
- EGFR (epidermal growth factor receptor): 1.8% of control activity at 10uM; 0.0% of control activity at 10uM; 3.7% of control activity at 10uM; 0.2% of control activity at 10uM
- ERBB2 (erb-b2 receptor tyrosine kinase 2): 0.0% of control activity at 10uM
- ERBB4 (erb-b2 receptor tyrosine kinase 4): 0.9% of control activity at 10uM
- MAP2K1 (mitogen-activated protein kinase kinase 1): 9.4% of control activity at 10uM
- MAP2K2 (mitogen-activated protein kinase kinase 2): 11.0% of control activity at 10uM
- MAP2K5 (mitogen-activated protein kinase kinase 5): 0.2% of control activity at 10uM
- MKNK2 (MAPK interacting serine/threonine kinase 2): 1.4% of control activity at 10uM
- STK10 (serine/threonine kinase 10): 4.2% of control activity at 10uM
